Organism: Homo sapiens
Source: miEAA, NPInter mature

microRNAs (6):
hsa-miR-3167, hsa-miR-106a-3p, hsa-miR-4676-3p, hsa-miR-452-3p, hsa-miR-876-5p, hsa-miR-892c-3p

microRNA set: RP11-453F18 B.1
